Gene set: Naloxone
Species: Homo sapiens
Database: Harmonizome dataset DrugBank Drug Targets
Description: A morphinane alkaloid that has formula C19H21NO4. (Chemical Entities of Biological Interest Ontology, CHEBI_7459)
Link: http://www.drugbank.ca/drugs/DB01183
Set type: drug
Association: protein-drug associations by manual literature curation
Measurement: association by literature curation

Genes (8):
ALB CREB1 ESR1 OPRD1 OPRK1 OPRM1 SLCO1A2 TLR4
